Set: PMC7865703 F2
Species: Homo sapiens
Database: Enrichr library PFOCR Pathways 2023
Study: PMC7865703
Set type: genes read from a pathway figure of a published paper
Resource: https://pfocr.wikipathways.org/

Genes (9):
CD4 CD80 CD86 EGFR FOXP3 HIF1A MET NANOG PIAS3
